# urostyle

Organism: Danio rerio
Source: Alliance of Genome Resources curated wild-type expression
Aspect: zebrafish anatomy

This centrum may be formed via the fusion of the terminal centrum and half-centrum. It is sometimes termed the 'ultimate' vertebra. Develops from the fused preural centrum 1+ ural centrum 1.

Genes expressed here (2):
- bglap (bone gamma-carboxyglutamate protein): (Larval:Days 14-20, immunohistochemistry) PMID:16458082
- ihha (Indian hedgehog signaling molecule a): (Juvenile:Days 30-44, RNA in situ) PMID:16292774

Identifier: ZFA:0000158
Synonyms: compound centrum; last vertebra; ultimate vertebra
Parent terms: is a endochondral bone; part of caudal fin skeleton
